Helsmoortel-Van Der Aa syndrome
Xenopus laevis, Alliance of Genome Resources disease annotations

An autosomal dominant intellectual developmental disorder that has material basis in an autosomal dominant mutation of the ADNP gene on chromosome 20q13.13.

Identifier: DOID:0070058
Synonyms: ADNP-RELATED CONDITION; ADNP-RELATED DISORDERS; ADNP-RELATED MULTIPLE CONGENITAL ANOMALIES - INTELLECTUAL DISABILITY - AUTISM SPECTRUM DISORDER; ADNP-related syndromic intellectual disability-autism spectrum disorder; ADNP syndrome; autosomal dominant mental retardation 28
Parent terms: is a autosomal dominant intellectual developmental disorder
Evidence codes: IEA electronic annotation

Associated genes (2):
- adnp.L (activity-dependent neuroprotector homeobox L homeolog): implicated via orthology, IEA based on ADNP (Hsa)
- adnp.S (activity-dependent neuroprotector homeobox S homeolog): implicated via orthology, IEA based on ADNP (Hsa)
